glycine dehydrogenase (decarboxylating) activity
Arabidopsis thaliana, Gene Ontology annotations

Catalysis of the reaction: N(6)-[(R)-lipoyl]-L-lysyl-[glycine-cleavage complex H protein] + glycine + H+ = N(6)-[(R)-S(8)-aminomethyldihydrolipoyl]-L-lysyl-[glycine-cleavage complex H protein] + CO2.

Identifier: GO:0004375
Parent terms: is a oxidoreductase activity, acting on the CH-NH2 group of donors, disulfide as acceptor
Aspect: molecular function
Evidence codes: IBA biological aspect of ancestor; IEA electronic annotation

Genes annotated directly (2):
- GLDP1 (glycine decarboxylase P-protein 1): enables, IEA; IBA
- GLDP2 (glycine decarboxylase P-protein 2): enables, IEA; IBA
